Organism: Homo sapiens
Source: miEAA, GO Annotations indirect mature

microRNAs (30):
- hsa-miR-1304-3p
- hsa-miR-1307-3p
- hsa-miR-136-5p
- hsa-miR-155-5p
- hsa-miR-1915-3p
- hsa-miR-31-3p
- hsa-miR-3135b
- hsa-miR-3155a
- hsa-miR-3155b
- hsa-miR-3652
- hsa-miR-370-3p
- hsa-miR-4284
- hsa-miR-4423-5p
- hsa-miR-4430
- hsa-miR-4638-5p
- hsa-miR-4726-3p
- hsa-miR-4772-3p
- hsa-miR-4781-3p
- hsa-miR-484
- hsa-miR-6501-5p
- hsa-miR-652-3p
- hsa-miR-6722-5p
- hsa-miR-6741-3p
- hsa-miR-6764-5p
- hsa-miR-6838-3p
- hsa-miR-6840-3p
- hsa-miR-6890-3p
- hsa-miR-6893-3p
- hsa-miR-744-3p
- hsa-miR-7977

microRNA set: polyribonucleotide nucleotidyltransferase activity (GO:0004654)
